# Melaka orthoreovirus sigma 2

Organism: Homo sapiens
Source: Enrichr library Virus-Host PPI P-HIPSTer 2020
Set type: human proteins that interact, or are predicted to interact, with a virus or viral protein
Resource: http://phipster.org/

Genes (12):
ATM BRCA1 GRB2 SFN SRC STAT1 YWHAB YWHAE YWHAG YWHAH YWHAQ YWHAZ
